Gene set: cranial nerve formation
Species: Homo sapiens
Database: Harmonizome dataset GO Biological Process Annotations 2015
Description: The process that gives rise to the cranial nerves. This process pertains to the initial formation of a structure from unspecified parts. The cranial nerves are composed of twelve pairs of nerves that emanate from the nervous tissue of the hindbrain. These nerves are sensory, motor, or mixed in nature, and provide the motor and general sensory innervation of the head, neck and viscera. They mediate vision, hearing, olfaction and taste and carry the parasympathetic innervation of the autonomic ganglia that control visceral functions. (Gene Ontology, GO_0021603)
Link: http://amigo.geneontology.org/amigo/term/GO:0021603
Set type: biological process

Genes (5):
ATP8B1, HOXA1, PAX2, PHOX2A, TFAP2A
